# intracellular protein transmembrane transport

Organism: Xenopus laevis
Source: Gene Ontology annotations
Aspect: biological process
Evidence codes: ISS sequence or structural similarity

The directed movement of proteins in a cell, from one side of a membrane to another by means of some agent such as a transporter or pore.

Genes annotated directly (1):
- rtn2.L (reticulon 2 L homeolog): acts upstream of or within, ISS

Further genes annotated to more specific terms (25):
- pex14.S (peroxisomal biogenesis factor 14 S homeolog)
- tram1.L (translocation associated membrane protein 1 L homeolog)
- pam16.S (presequence translocase associated motor 16 S homeolog)
- tomm40l.S (translocase of outer mitochondrial membrane 40 homolog-like S homeolog)
- timm44.S (translocase of inner mitochondrial membrane 44 homolog S homeolog)
- lonp2.L (lon peptidase 2, peroxisomal L homeolog)
- pex14.L (peroxisomal biogenesis factor 14 L homeolog)
- pex12.S (peroxisomal biogenesis factor 12 S homeolog)
- timm21.L (translocase of inner mitochondrial membrane 21 homolog L homeolog)
- tomm20.S (translocase of outer mitochondrial membrane 20 homolog S homeolog)
- tram2.S (translocation associated membrane protein 2 S homeolog)
- tomm7.L (translocase of outer mitochondrial membrane 7 homolog L homeolog)
- tomm40.L (translocase of outer mitochondrial membrane 40 homolog L homeolog)
- pex12.L (peroxisomal biogenesis factor 12 L homeolog)
- timm23.L (translocase of inner mitochondrial membrane 23 homolog L homeolog)
- tomm40.S (translocase of outer mitochondrial membrane 40 homolog S homeolog)
- timm21.S (translocase of inner mitochondrial membrane 21 homolog S homeolog)
- pex10.L (peroxisomal biogenesis factor 10 L homeolog)
- pex10.S (peroxisomal biogenesis factor 10 S homeolog)
- tram1.S (translocation associated membrane protein 1 S homeolog)
- tram2.L (translocation associated membrane protein 2 L homeolog)
- pam16.L (presequence translocase associated motor 16 L homeolog)
- pex2.L (peroxisomal biogenesis factor 2 L homeolog)
- pex13.L (peroxisomal biogenesis factor 13 L homeolog)
- pex5.S (peroxisomal biogenesis factor 5 S homeolog)

Identifier: GO:0065002
Synonyms: intracellular membrane translocation of a protein; intracellular protein membrane transport; intracellular protein transport across a membrane
Parent terms: is a intracellular protein transport; is a protein transmembrane transport
Child terms with annotated genes: SRP-dependent cotranslational protein targeting to membrane, translocation (4); protein import into peroxisome matrix, translocation (1); protein transmembrane import into intracellular organelle (21)
